Organism: Homo sapiens
Source: Harmonizome dataset GeneSigDB Published Gene Signatures
Set type: PubMedID
Association: gene-PubMedID associations by PubMedID of publication reporting gene signature
Measurement: association by data aggregation

Genes (145):
- UCHL1 (ubiquitin C-terminal hydrolase L1)
- PRSS23 (serine protease 23)
- ARHGAP21 (Rho GTPase activating protein 21)
- LXN (latexin)
- BST1 (bone marrow stromal cell antigen 1)
- RAB30 (RAB30, member RAS oncogene family)
- ADAM19 (ADAM metallopeptidase domain 19)
- HOXC4 (homeobox C4)
- KIF13A (kinesin family member 13A)
- ABHD8 (abhydrolase domain containing 8)
- SUCLG2 (succinate-CoA ligase GDP-forming subunit beta)
- CAPSL (calcyphosine like)
- EID2 (EP300 interacting inhibitor of differentiation 2)
- FAM221A (family with sequence similarity 221 member A)
- TFPI (tissue factor pathway inhibitor)
- RIN3 (Ras and Rab interactor 3)
- MARCKS (myristoylated alanine rich protein kinase C substrate)
- ENAH (ENAH actin regulator)
- B3GNT8 (UDP-GlcNAc:betaGal beta-1,3-N-acetylglucosaminyltransferase 8)
- SLC47A1 (solute carrier family 47 member 1)
- LGALSL (galectin like)
- FLOT2 (flotillin 2)
- CCDC126 (coiled-coil domain containing 126)
- GAREM1 (GRB2 associated regulator of MAPK1 subtype 1)
- JUN (Jun proto-oncogene, AP-1 transcription factor subunit)
- RNF125 (ring finger protein 125)
- EQTN (equatorin)
- ZNF14 (zinc finger protein 14)
- APC (APC regulator of Wnt signaling pathway)
- DNAI2 (dynein axonemal intermediate chain 2)
- CTNNA1 (catenin alpha 1)
- SKP2 (S-phase kinase associated protein 2)
- TRPS1 (transcriptional repressor GATA binding 1)
- KNDC1 (kinase non-catalytic C-lobe domain containing 1)
- PCBP4 (poly(rC) binding protein 4)
- DDX3Y (DEAD-box helicase 3 Y-linked)
- AK7 (adenylate kinase 7)
- CCND1 (cyclin D1)
- GSN (gelsolin)
- KCNF1 (potassium voltage-gated channel modifier subfamily F member 1)
- COX6A2 (cytochrome c oxidase subunit 6A2)
- RRAGD (Ras related GTP binding D)
- AIG1 (androgen induced 1)
- CCND3 (cyclin D3)
- IGSF5 (immunoglobulin superfamily member 5)
- CSTF2T (cleavage stimulation factor subunit 2 tau variant)
- PTPDC1 (protein tyrosine phosphatase domain containing 1)
- ATP11A (ATPase phospholipid transporting 11A)
- ABTB2 (ankyrin repeat and BTB domain containing 2)
- MEI4 (meiotic double-stranded break formation protein 4)
- ALCAM (activated leukocyte cell adhesion molecule)
- CDC42BPB (CDC42 binding protein kinase beta)
- HEATR5B (HEAT repeat containing 5B)
- KCNQ5 (potassium voltage-gated channel subfamily Q member 5)
- STK25 (serine/threonine kinase 25)
- CEACAM1 (CEA cell adhesion molecule 1)
- GPRASP3 (G protein-coupled receptor associated sorting protein family member 3)
- DENND4C (DENN domain containing 4C)
- TSPAN4 (tetraspanin 4)
- VOPP1 (VOPP1 WW domain binding protein)
- CYTH4 (cytohesin 4)
- OBSCN (obscurin, cytoskeletal calmodulin and titin-interacting RhoGEF)
- RELN (reelin)
- CASP1 (caspase 1)
- LIFR (LIF receptor subunit alpha)
- ISL1 (ISL LIM homeobox 1)
- ACOXL (acyl-CoA oxidase like)
- RAB20 (RAB20, member RAS oncogene family)
- STK3 (serine/threonine kinase 3)
- TMEM141 (transmembrane protein 141)
- IGF2R (insulin like growth factor 2 receptor)
- ST3GAL5 (ST3 beta-galactoside alpha-2,3-sialyltransferase 5)
- PPARGC1A (PPARG coactivator 1 alpha)
- RAG1 (recombination activating 1)
- GPR65 (G protein-coupled receptor 65)
- TSPAN2 (tetraspanin 2)
- SERPINB1 (serpin family B member 1)
- RSPH1 (radial spoke head component 1)
- XIST (X inactive specific transcript)
- BHLHE40 (basic helix-loop-helix family member e40)
- TNNI2 (troponin I2, fast skeletal type)
- PIK3CB (phosphatidylinositol-4,5-bisphosphate 3-kinase catalytic subunit beta)
- KLF7 (KLF transcription factor 7)
- ATF3 (activating transcription factor 3)
- STOM (stomatin)
- GPHN (gephyrin)
- CRYBG1 (crystallin beta-gamma domain containing 1)
- ASNS (asparagine synthetase (glutamine-hydrolyzing))
- ADSS1 (adenylosuccinate synthase 1)
- GRIK1 (glutamate ionotropic receptor kainate type subunit 1)
- SFMBT2 (Scm like with four mbt domains 2)
- DNM1L (dynamin 1L)
- PTGR1 (prostaglandin reductase 1)
- ECI2 (enoyl-CoA delta isomerase 2)
- SH3BP1 (SH3 domain binding protein 1)
- RSPH9 (radial spoke head component 9)
- CKB (creatine kinase B)
- UPB1 (beta-ureidopropionase 1)
- NXPE2 (neurexophilin and PC-esterase domain family member 2)
- CCDC91 (coiled-coil domain containing 91)
- RDX (radixin)
- CDK6 (cyclin dependent kinase 6)
- PRM1 (protamine 1)
- TIFAB (TIFA inhibitor)
- CYSLTR1 (cysteinyl leukotriene receptor 1)
- EHHADH (enoyl-CoA hydratase and 3-hydroxyacyl CoA dehydrogenase)
- SMAD1 (SMAD family member 1)
- IPCEF1 (interaction protein for cytohesin exchange factors 1)
- GAS7 (growth arrest specific 7)
- APOBEC2 (apolipoprotein B mRNA editing enzyme catalytic subunit 2)
- ZFP14 (ZFP14 zinc finger protein)
- CCND2 (cyclin D2)
- GSDMD (gasdermin D)
- SLC30A1 (solute carrier family 30 member 1)
- SHCBP1L (SHC binding and spindle associated 1 like)
- ACOT1 (acyl-CoA thioesterase 1)
- CERS6 (ceramide synthase 6)
- PLK2 (polo like kinase 2)
- UPK1B (uroplakin 1B)
- TRMT61A (tRNA methyltransferase 61A)
- RNF43 (ring finger protein 43)
- CD69 (CD69 molecule)
- ZBED4 (zinc finger BED-type containing 4)
- BCL11B (BCL11 transcription factor B)
- CASP7 (caspase 7)
- FABP5P2 (fatty acid binding protein 5 pseudogene 2)
- RET (ret proto-oncogene)
- ASB2 (ankyrin repeat and SOCS box containing 2)
- HSD17B13 (hydroxysteroid 17-beta dehydrogenase 13)
- GGTA1P
- PHKA1 (phosphorylase kinase regulatory subunit alpha 1)
- CTSL (cathepsin L)
- IL7R (interleukin 7 receptor)
- PLLP (plasmolipin)
- MYL9 (myosin light chain 9)
- ZNF827 (zinc finger protein 827)
- PLA2G4A (phospholipase A2 group IVA)
- TLN2 (talin 2)
- TOP2B (DNA topoisomerase II beta)
- ZCCHC14 (zinc finger CCHC-type containing 14)
- ANXA4 (annexin A4)
- LAPTM4B (lysosomal protein transmembrane 4 beta)
- NRIP1 (nuclear receptor interacting protein 1)
- SLC15A2 (solute carrier family 15 member 2)
- KCNQ1 (potassium voltage-gated channel subfamily Q member 1)

Gene set: 17483317-TableS4
Study: PMID:17483317
Link: http://genesigdb.org/genesigdb/signaturedetail.jsp?signatureId=17483317-TableS4
